# isolated cryptophthalmia

Organism: Xenopus laevis
Source: Alliance of Genome Resources disease annotations
Evidence codes: IEA electronic annotation

A cryptophthalmia characterized by absence of the eyelids with skin covering the eye and often an underlying malformed eye.

Associated genes (2):
- frem2.L (FRAS1 related extracellular matrix protein 2 L homeolog): implicated via orthology, IEA based on FREM2 (Hsa)
- frem2.S (FRAS1 related extracellular matrix protein 2 S homeolog): implicated via orthology, IEA based on FREM2 (Hsa)

Identifier: DOID:0111717
Synonyms: CRYPTOP; Cryptophthalmos with Microphthalmia and Peters Anomaly; isolated unilateral or bilateral cryptophthalmos; simple ankyloblepharon
Parent terms: is a cryptophthalmia
